Organism: Homo sapiens
Source: Enrichr library Azimuth Cell Types 2021
Set type: marker genes of a cell type
Resource: https://azimuth.hubmapconsortium.org/

Genes (10):
- DERL3 (derlin 3)
- HSP90B1 (heat shock protein 90 beta family member 1)
- MANF (mesencephalic astrocyte derived neurotrophic factor)
- MZB1 (marginal zone B and B1 cell specific protein)
- POU2AF1 (POU class 2 homeobox associating factor 1)
- PRDX4 (peroxiredoxin 4)
- SEC11C (SEC11 homolog C, signal peptidase complex subunit)
- SSR4 (signal sequence receptor subunit 4)
- TNFRSF17 (TNF receptor superfamily member 17)
- XBP1 (X-box binding protein 1)

Gene list: Plasma CL0000786
